Therapeutic Target Database, clinical trial target

Drugs by highest clinical status
Phase 3: VX-787 (inhibitor)

Function: Plays an essential role in transcription initiation and cap-stealing mechanism, in which cellular capped pre-mRNAs are used to generate primers for viral transcription. Recognizes and binds the 7-methylguanosine-containing cap of the target pre-RNA which is subsequently cleaved after 10-13 nucleotides by the viral protein PA. Plays a role in the initiation of the viral genome replication and modulates the activity of the ribonucleoprotein (RNP) complex. In addition, participates in the inhibition of type I interferon induction through interaction with and inhibition of the host mitochondrial antiviral signaling protein MAVS.
Synonyms: RNA-directed RNA polymerase subunit P3; Polymerase basic protein 2
Gene: Influ PB2
Target: Influenza Polymerase basic protein 2 (Influ PB2)
